Organism: Danio rerio
Source: Gene Ontology annotations
Aspect: biological process
Evidence codes: IGI genetic interaction; IMP mutant phenotype

Genes annotated directly (2):
- csf1ra (colony stimulating factor 1 receptor, a): acts upstream of or within, IMP PMID:21963458; IGI with ZFIN:ZDB-GENO-221027-3 PMID:33184003; IMP PMID:33184003
- spi1b (Spi-1 proto-oncogene b): acts upstream of or within, IGI with ZFIN:ZDB-GENO-221027-3 PMID:33184003; IMP PMID:33184003

GO term: osteoclast development
The process whose specific outcome is the progression of a osteoclast from its formation to the mature structure. Cell development does not include the steps involved in committing a cell to a specific fate. An osteoclast is a specialized phagocytic cell associated with the absorption and removal of the mineralized matrix of bone tissue.
Identifier: GO:0036035
Synonyms: osteoclast cell development
Parent terms: is a myeloid cell development; is a bone cell development; part of osteoclast differentiation
Child terms with annotated genes: osteoclast maturation (1)
